Organism: Rattus norvegicus
Source: Gene Ontology annotations
Aspect: molecular function
Evidence codes: EXP inferred from experiment; IBA biological aspect of ancestor; IDA direct assay; IEA electronic annotation; ISO sequence orthology; ISS sequence or structural similarity

Genes annotated directly (1):
- Adk: enables, IDA PMID:11833783; IDA PMID:12675911; EXP PMID:9070863; IEA; 5 more

GO term: adenosine kinase activity
Catalysis of the reaction: ATP + adenosine = ADP + AMP.
Identifier: GO:0004001
Synonyms: adenosine 5-phosphotransferase activity
Parent terms: is a nucleoside kinase activity
